Set: TG(22:0/18:4(6Z,9Z,12Z,15Z)/20:4(5Z,8Z,11Z,14Z))
Species: Homo sapiens
Database: Harmonizome dataset HMDB Metabolites of Enzymes
Link: http://www.hmdb.ca/metabolites/HMDB46870
Set type: metabolite
Association: protein-metabolite associations by manual literature curation
Measurement: association by literature curation

Genes (34):
- LPL (lipoprotein lipase)
- APOA1 (apolipoprotein A1)
- APOA5 (apolipoprotein A5)
- CES1 (carboxylesterase 1)
- PLB1 (phospholipase B1)
- APOB (apolipoprotein B)
- APOA4 (apolipoprotein A4)
- CETP (cholesteryl ester transfer protein)
- APOC3 (apolipoprotein C3)
- MOGAT1 (monoacylglycerol O-acyltransferase 1)
- CPT1A (carnitine palmitoyltransferase 1A)
- LIPG (lipase G, endothelial type)
- CPT1B (carnitine palmitoyltransferase 1B)
- PNLIPRP2 (pancreatic lipase related protein 2 (gene/pseudogene))
- LIPF (lipase F, gastric type)
- MOGAT3 (monoacylglycerol O-acyltransferase 3)
- LIPA (lipase A, lysosomal acid type)
- PNLIPRP1 (pancreatic lipase related protein 1)
- DGAT2 (diacylglycerol O-acyltransferase 2)
- DGAT1 (diacylglycerol O-acyltransferase 1)
- MOGAT2 (monoacylglycerol O-acyltransferase 2)
- LIPE (lipase E, hormone sensitive type)
- SLC27A1 (solute carrier family 27 member 1)
- APOE (apolipoprotein E)
- CEL (carboxyl ester lipase)
- PNPLA4 (patatin like domain 4, phospholipase and triacylglycerol lipase)
- CD36 (CD36 molecule (CD36 blood group))
- LIPC (lipase C, hepatic type)
- PNPLA3 (patatin like domain 3, 1-acylglycerol-3-phosphate O-acyltransferase)
- MGLL (monoglyceride lipase)
- PNLIP (pancreatic lipase)
- P4HB (prolyl 4-hydroxylase subunit beta)
- CPT2 (carnitine palmitoyltransferase 2)
- MTTP (microsomal triglyceride transfer protein)
